Kinase: FGFR1 (fibroblast growth factor receptor 1)
Species: Homo sapiens
Database: PTMsigDB
Category: kinase substrate sites from in vitro kinase-to-phosphosite screens

Substrates and sites (71):
- FH (fumarate hydratase): Y448
- H0Y6A0: Y196
- DYNC1LI2 (dynein cytoplasmic 1 light intermediate chain 2): Y107
- TBL1XR1 (TBL1X/Y related 1): Y446
- LPP (LIM domain containing preferred translocation partner in lipoma): Y296; Y297
- TJP1 (tight junction protein 1): Y1111
- ARHGEF12 (Rho guanine nucleotide exchange factor 12): Y1213
- EIF3C (eukaryotic translation initiation factor 3 subunit C): Y148
- SNRNP70 (small nuclear ribonucleoprotein U1 subunit 70): Y146
- ILF3 (interleukin enhancer binding factor 3): Y22
- PAWR (pro-apoptotic WT1 regulator): Y177
- AIP (AHR interacting HSP90 co-chaperone): Y203
- MCM5 (minichromosome maintenance complex component 5): Y248
- Q9UN81: Y52
- NAXE (NAD(P)HX epimerase): Y152
- EHBP1L1 (EH domain binding protein 1 like 1): Y1362
- PDLIM1 (PDZ and LIM domain 1): Y321
- FGFR1 (fibroblast growth factor receptor 1): Y614; Y616
- OTUD4 (OTU deubiquitinase 4): Y373
- MED1 (mediator complex subunit 1): Y1476
- RAB7A (RAB7A, member RAS oncogene family): Y183
- RPL27 (ribosomal protein L27): Y49
- CDC123 (cell division cycle 123): Y301
- ACTN1 (actinin alpha 1): Y511
- OXCT1 (3-oxoacid CoA-transferase 1): Y43
- RNPS1 (RNA binding protein with serine rich domain 1): Y168
- DHX15 (DEAH-box helicase 15): Y13
- DNAJA1 (DnaJ heat shock protein family (Hsp40) member A1): Y7; Y8
- DENR (density regulated re-initiation and release factor): Y27
- RBM22 (RNA binding motif protein 22): Y67
- ERP29 (endoplasmic reticulum protein 29): Y64
- PGAM1 (phosphoglycerate mutase 1): Y92
- SCRIB (scribble planar cell polarity protein): Y1360
- POLR2I (RNA polymerase II subunit I): Y111
- EEF1A2 (eukaryotic translation elongation factor 1 alpha 2): Y29
- CRIM1 (cysteine rich transmembrane BMP regulator 1): Y1033
- NUCKS1 (nuclear casein kinase and cyclin dependent kinase substrate 1): Y13
- CNOT12 (CCR4-NOT transcription complex subunit 12): Y897
- RPSA (ribosomal protein SA): Y156
- KRI1 (KRI1 homolog): Y227
- LTV1 (LTV1 ribosome biogenesis factor): Y301
- PABPC4 (poly(A) binding protein cytoplasmic 4): Y297
- CAND1 (cullin associated and neddylation dissociated 1): Y6
- PDLIM5 (PDZ and LIM domain 5): Y148
- HTATSF1 (HIV-1 Tat specific factor 1): Y650
- CAST (calpastatin): Y701
- CAP1 (cyclase associated actin cytoskeleton regulatory protein 1): Y43
- SUGT1 (SGT1 assembly cochaperone of MIS12 kinetochore complex): Y245
- EMD (emerin): Y94; Y95
- ANP32A (acidic nuclear phosphoprotein 32 family member A): Y148
- GAB1 (GRB2 associated binding protein 1): Y657
- P0DN76: Y4
- CCDC124 (coiled-coil domain containing 124): Y38
- SERBP1 (SERPINE1 mRNA binding protein 1): Y207
- IRS2 (insulin receptor substrate 2): Y625; Y632
- CLINT1 (clathrin interactor 1): Y159
- RO60 (Ro60, Y RNA binding protein): Y23
- ACP1 (acid phosphatase 1): Y132
- DSP (desmoplakin): Y56
- RHOA (ras homolog family member A): Y34
- SF3B2 (splicing factor 3b subunit 2): Y371
- RPL7 (ribosomal protein L7): Y82; Y139
- FLNB (filamin B): Y1407
- CHERP (calcium homeostasis endoplasmic reticulum protein): Y903
- CAPZB (capping actin protein of muscle Z-line subunit beta): Y232
- LDHB (lactate dehydrogenase B): Y240
- CCDC86 (coiled-coil domain containing 86): Y109
- GADD45GIP1 (GADD45G interacting protein 1): Y166
- SLK (STE20 like kinase): Y1194
- BCLAF1 (BCL2 associated transcription factor 1): Y381
- FLNA (filamin A): Y1519; Y1308
